# tryptophan metabolic process (GO:0006568)

Organism: Homo sapiens
Source: miEAA, GO Annotations indirect mature

microRNAs (30):
- hsa-miR-122-5p
- hsa-miR-1257
- hsa-miR-1277-5p
- hsa-miR-148b-3p
- hsa-miR-190a-3p
- hsa-miR-223-5p
- hsa-miR-297
- hsa-miR-3065-5p
- hsa-miR-32-5p
- hsa-miR-320a-3p
- hsa-miR-335-5p
- hsa-miR-3529-3p
- hsa-miR-3924
- hsa-miR-4501
- hsa-miR-4517
- hsa-miR-493-5p
- hsa-miR-495-3p
- hsa-miR-5011-5p
- hsa-miR-511-3p
- hsa-miR-5579-5p
- hsa-miR-5580-3p
- hsa-miR-5583-3p
- hsa-miR-567
- hsa-miR-5688
- hsa-miR-6867-5p
- hsa-miR-7-1-3p
- hsa-miR-7-2-3p
- hsa-miR-9-5p
- hsa-miR-92a-3p
- hsa-miR-92b-3p
